WDFY1
Homo sapiens, miEAA, miRTarBase mature

microRNAs (16):
- hsa-miR-1-3p
- hsa-miR-1301-3p
- hsa-miR-155-5p
- hsa-miR-2115-5p
- hsa-miR-2355-5p
- hsa-miR-27a-3p
- hsa-miR-27b-3p
- hsa-miR-3138
- hsa-miR-3613-3p
- hsa-miR-3911
- hsa-miR-3977
- hsa-miR-4800-5p
- hsa-miR-516a-3p
- hsa-miR-516b-3p
- hsa-miR-5195-5p
- hsa-miR-7162-5p
